Organism: Homo sapiens
Source: TISSUES (Jensen lab), knowledge channel; confidence from 1 to 5
Aspect: BrendaTissueOBO

Genes annotated directly: confidence 4, UniProtKB-RC (7):
- KNG1 (kininogen 1)
- LGALS3BP (galectin 3 binding protein)
- SRI (sorcin)
- GZMK (granzyme K)
- S100A8 (S100 calcium binding protein A8)
- SERPINA1 (serpin family A member 1)
- XPO5 (exportin 5)

Term: ascites
Accumulation of serous fluid in the spaces between tissues and organs in the cavity of the abdomen.
Identifier: BTO:0000091
Parent terms: part of abdomen
